# Podocyte, Kidney

Organism: Homo sapiens
Source: CellMarker 2.0
Tissue: Kidney
Condition: normal

Marker genes (12):
- WT1 (WT1 transcription factor): experiment (PMID 30674341, 31604275)
- PODXL (podocalyxin like): experiment (PMID 30674341, 32107344, 34687145, 35032430)
- PCOLCE2 (procollagen C-endopeptidase enhancer 2): experiment (PMID 31604275)
- MAFB (MAF bZIP transcription factor B): experiment (PMID 30674341); review (PMID 31265809)
- POXDL: experiment (PMID 30674341)
- VEGFA (vascular endothelial growth factor A): experiment (PMID 30674341)
- TCF21 (transcription factor 21): experiment (PMID 30674341)
- NPHS2 (NPHS2 stomatin family member, podocin): experiment (PMID 30674341, 32107344, 34687145, 35032430)
- CCN2 (cellular communication network factor 2): reported as CTGF; experiment (PMID 30674341)
- NPHS1 (NPHS1 adhesion molecule, nephrin): experiment (PMID 31604275, 32107344)
- ROBO2 (roundabout guidance receptor 2): experiment (PMID 30674341)
- OLFM3 (olfactomedin 3): experiment (PMID 30674341)

Cell Ontology: CL:0000653
Papers: Single-cell analysis reveals congruence between kidney organoids and human fetal kidney. Genome medicine 2019 (PMID 30674341) | In Vivo Developmental Trajectories of Human Podocyte Inform In Vitro Differentiation of Pluripotent Stem Cell-Derived Podocytes. Developmental cell 2019 (PMID 31265809) | Spatiotemporal immune zonation of the human kidney. Science (New York, N.Y.) 2019 (PMID 31604275) | Single cell transcriptomics identifies focal segmental glomerulosclerosis remission endothelial biomarker. JCI insight 2020 (PMID 32107344) | Multiplexed droplet single-cell sequencing (Mux-Seq) of normal and transplant kidney. American journal of transplantation : official journal of the American Society of 2021 (PMID 34687145) | SARS-CoV-2 infects the human kidney and drives fibrosis in kidney organoids. Cell stem cell 2022 (PMID 35032430)
